Gene group: Integrin beta subunits (ITGB)
Species: Homo sapiens
Database: HGNC gene groups
Identifier: HGNC group 1159
Parent terms: subgroup of Integrins (ITG)

Members (9):
- ITGB1 (integrin subunit beta 1)
- ITGB2 (integrin subunit beta 2)
- ITGB3 (integrin subunit beta 3)
- ITGB4 (integrin subunit beta 4)
- ITGB5 (integrin subunit beta 5)
- ITGB6 (integrin subunit beta 6)
- ITGB7 (integrin subunit beta 7)
- ITGB8 (integrin subunit beta 8)
- ITGBL1 (integrin subunit beta like 1)
